# ZNF835 (zinc finger protein 835)

Organism: Homo sapiens
Source: ChEA3 tissue library, brain
Content: genes co-expressed with the factor in samples of this tissue

Co-expressed genes (300):
TNFRSF9, MARCKSL1P2, LDHAL6CP, PTGIR, RP11-153M7.3, CNOT9, RDH16, RP1-76C18.1, RP11-307A17.2, KCNK6, PARP15, GALR1, ZNF665, EYA3, ALPK1, HTN1, FBXO48, KCNA7, GGT6, TECRL, KLRK1, THUMPD1, ZC3H11D, SPN, CFAP69,
LINC02898, TCF23, RP11-460G11.2, SLC5A1, IKZF3, SLC30A2, AKR1B15, NXNL2, CASP2, CTCFL, ACSM2B, PDE6A, RP11-749H20.3, REXO1L1P, SLFN12L, KIR3DX1, PTBP2, SET, EFCAB3, ETNK1, CYP1A2, CABP4, CASP14, DELEC1, SACK1F,
UGT1A1, TPH2, TRA2A, MDM4, ZNF286A, G6PC1, LRRC74B, SHISAL2A, ZNF969P, KLRD1, NIBAN3, TOGARAM2, WTAP, GSDMA, IYD, OCLN, EYS, MMS22L, MCOLN3, SRSF6, CYSLTR1, SLC22A25, PTPN7, HCAR1, WFDC1,
KCNE4, ARID2, ADH4, PAN3, GABPB2, AMD1P4, PKD1L2, RP4-635E18.9, CA5B, PRDM14, CRACR2A, TMEM236, C1orf56, STRN3, GNA13, ANKRD10, MCOLN2, TMEM33, FCRL1, DPYSL2, CTC-359D24.3, CSNK1A1, GTF2IP7, SLC47A1, NUGGC,
ZNF716, AP002962.1, CTD-2206N4.4, TAF8, PCDHGA1, RP11-568K15.1, ANKLE1, ZC3H12D, LCLAT1, HSD17B2, POTEC, TOB1, ACSM2A, THRAP3, RP5-1000K24.2, CYSLTR2, TEX35, TCAF2, SH2D3A, OLA1P3, ZBTB8B, NCMAP, AL365202.1, RP11-286N22.8, TOR1AIP2,
HPSE, F2RL3, ARHGAP15, RP11-10O17.1, CHP2, NBPF10, TMEM182, TNFAIP8, EPPIN, PIGR, TRAPPC3L, TMPRSS4, SEC14L6, RNF125, CATSPERB, UGT2A1, TRIM72, TIGD1, NHSL1, SERPINA10, RP11-646I6.3, RP11-455G16.1, ZNF774, RP11-526A4.1, CEP95,
LYL1, OTUD6A, C5AR2, PRRG4, RP11-169L17.3, KCP, CTD-2554C21.2, EIF4E, TMPRSS11B, CCDC38, XRRA1, NBPF14, MRPL42, SPATA6L, FAM76A, SLC25A45, ASB4, RP11-484L7.2, ADGRE2, OPHN1, SLC15A1, TMEM68, MIER1, LY9, TMEM105,
RP11-226E21.4, AC008072.1, TMEM40, GLB1L3, C4BPB, PCBD2, ZNF286B, SCIN, SOX9, FMO5, CYP3A5, GRAMD4P3, CAPZA1, POU2F3, PHIP, AICDA, NFIA, HELB, COLEC11, MR1, TMPRSS13, BCL11A, ZNF22, ABCC9, SFTPB,
NPAP1, DCLRE1C, AC109486.1, RP5-1063M23.3, PTGR3, RP11-343H5.4, TLK1, FCRL5, ANKRD20A19P, ZNF471, FYB2, MZB1, RP11-15G8.1, CIROZ, PPP6R3, AEBP2, TPTEP1, SLC35A3, HTRA4, SNX29P2, ATP8B3, SRSF3, SAR1A, LHFPL5, NECTIN4,
RP1-296G17.3, PABPC1P11, TRIM73, SYCP1, GADL1, HTN3, SLC9A4, GFI1B, ITK, ZNF333, STK31, SLC34A2, PPP1CB, PDK1, ANGPT4, SH2D6, EMX2, PLIN5, POU5F2, SREK1, TSLIG3C, C2orf81, MAP1B, PINLYP, MYLK3,
TRIM59, PAFAH1B2, ARL17B, AC156455.2, ANP32E, MARCKS, CNKSR3, CPN2, SULT1E1, ANAPC15, DENND2C, DCUN1D1, ZNF292, RP11-203I2.2, TMEM154, MEIOC, ABHD12B, HAMP, FANCD2, SOX11, SLC14A2, PCDHA4, ZNF562, TFAP2C, KYNU,
WDR93, ZNF713, CDKAL1, GSG1, CLEC4C, RP11-386I23.1, VNN3P, NDUFV2P1, MYOM3, RHBG, MCTP2, POGLUT1, OR4A14P, INTS6, RP11-673C5.1, CRX, DYNAP, MEFV, CASP10, KLHL28, TBC1D32, GSTO2, NPFFR1, ASTN2, RP11-453N18.1
